Organism: Homo sapiens
Source: DIANA-TarBase v9

Targets supported by HITS-CLIP (9):
SLC2A8, EXT1, BCL2L2, WDR45B, RBMS3, PSMD3, PRKD2, USP9X, MKNK2

Targets supported by HITS-CLIP, PAR-CLIP (1):
PRPF8

Targets supported by PAR-CLIP (115):
ABCA2 ABHD5 ACOT7 ACTB AMMECR1L ANO9 AP2A1 AQR ARID1A ARK2N BCL2L1 BCL2L13 CAPZA1 CCNT1 CDC23 CDK2 CEP350 CHAC1 CLUH COX6B1 DDX39B DENND4A DHX35 DICER1 EVA1B
FIZ1 FNIP1 GNA13 GOLGA1 GRAMD1A GRIP2 H1-4 H4C5 HASPIN HUWE1 IFI30 ILF3 IQGAP3 IRF4 IRF9 ITSN2 KANK1 KDM6B KHSRP KIF3B KIF5B KLHDC10 KPNB1 LINC02693 LMNB2
LMTK1 LOC128125816 LPP LTAP1 LURAP1L MAML1 MAP3K4 MARCHF2 MAZ MB21D2 MBD6 MCL1 MED13 MEF2D MIDN MT-CO1 MT-ND5 MTHFD2 NFASC NFKBIL1 NPAS3 NPFFR1 NUDT19 OAS2 OAZ1
PACRGL PANK3 PEDS1 PGGHG PIGS PIK3CD POM121L2 POU4F1 PPRC1 PTPN23 RAB5B RAC2 RBM27 RBM38 REXO1 RHBDF1 RIMBP2 RPL37A RPN1 SCAF1 SLC12A6 SPIN1 SRRM1 STIM1 TCF3
TENT5C TGIF2 TIMCC TMEM271 TNPO2 TUBA1B TUBA1C UBE2J1 UNCX USP38 VASH2 ZBTB11 ZMYND8 ZNF438 ZNF518A

microRNA: hsa-miR-1268b
